glomerulus morphogenesis
Homo sapiens, Gene Ontology annotations

The process in which the anatomical structures of the glomerulus are generated and organized. The glomerulus is a capillary tuft surrounded by Bowman's capsule in nephrons of the vertebrate kidney.

Identifier: GO:0072102
Parent terms: is a anatomical structure morphogenesis; part of glomerulus development
Child terms with annotated genes: glomerulus vasculature morphogenesis (6); metanephric glomerulus morphogenesis (3)
Aspect: biological process
Evidence codes: ISS sequence or structural similarity

Genes annotated directly (2):
- MEF2C (myocyte enhancer factor 2C): involved in, ISS
- MTSS1 (MTSS I-BAR domain containing 1): involved in, ISS

Further genes annotated to more specific terms (6):
- BMP4 (bone morphogenetic protein 4)
- NOTCH2 (notch receptor 2)
- NOTCH3 (notch receptor 3)
- PDGFRA (platelet derived growth factor receptor alpha)
- PDGFRB (platelet derived growth factor receptor beta)
- TCF21 (transcription factor 21)
